Organism: Homo sapiens
Source: ChEA3 tissue library, fibroblast
Content: genes co-expressed with the factor in samples of this tissue

Co-expressed genes (300):
MXRA8, VASN, LOXL1, METRNL, SORBS3, CERCAM, RCN3, UBXN6, OSBPL5, ISLR, CYB5R3, TWIST2, CTDSP1, ATP10A, PHETA2, RNH1, HOMER3, COL6A2, ADAMTS2, MYO1C, SCARF2, EFEMP2, SYDE1, IRX2-DT, EMILIN2,
ZNF358, PXDC1, CDC42EP1, TRIM8, RXRA, LMF2, COL1A1, COPZ2, TGFB1, SRC, FBXW5, JDP2, IRX5, GAS2L1, TNRC18, CALHM2, EVA1B, RARG, FBLN2, TNFSF12, TMEM250, ELN, ATOH8, GNA11, CXCL12,
PPDPF, ZBTB47, ST6GALNAC6, COL16A1, MRC2, CUEDC1, RIN3, MZT2B, TMEM200B, SIRPA, GNB2, CCDC85B, TRIP6, NFIX, LAMB2, SLC66A2, AEBP1, DIRAS1, GREM2, GJD3, IGFBP3, CD99, MAP7D1, RRAS, TSPAN4,
ADGRA2, CSF1, CAVIN1, S100A4, COL6A1, TESK1, NUCB1, MARVELD1, COL1A2, LMNA, CD81, RPS6KA4, RAB3IL1, TAFA5, CRAT, CDC42EP5, CLEC11A, B4GALT2, SH3GL1, TLE5, B3GNT9, SSBP4, SBNO2, TMEM119, MLLT1,
BRI3, MGAT1, CD151, MMP2, PLXND1, ZNF865, HDAC5, PODN, BOC, EHD2, CD248, PPP1R14B, SLC2A4RG, PTMS, TFE3, FBLN5, ZYX, WIPF1, PLPPR2, PINK1, MCRIP1, CTSZ, PIP5K1C, GNAI2, KANK2,
CCDC92, C1QTNF5, ERF, EHBP1L1, MAP3K6, FAM20C, TRIOBP, SMPD1, SKI, RAB11FIP5, ATP8B2, PLEKHM2, ARHGEF40, IRX1, CYTH3, CRYAB, ABHD17A, PACS1, SDF4, PODNL1, RIPOR1, DPP7, CDIPT, PNMA8B, LRP10,
IER5L, IGFBP4, CIZ1, IRX3, DAPK3, HDAC7, LRFN4, EFS, HHIPL1, MAPKAPK2, ADCY3, BACE1, EMILIN1, SLC38A10, C11orf68, PDGFRB, TCIRG1, CENPB, ST3GAL4, HSPB7, ARPC1B, KIF7, SNX9, AC234582.2, RASA3,
WIZ, PTH1R, LRRC15, PIEZO1, SLIT3, ADRA2A, FURIN, TMEM240, NHERF2, TTC7A, EML3, PCOLCE, ANXA11, RFNG, NIBAN2, CEBPB, LRP3, OAF, MAP3K3, MAP2K3, TOM1, ARHGAP23, PGLS, GIPC1, CTDNEP1,
INF2, BCL9L, CD68, NR1H2, ARHGDIA, KCTD11, DRAP1, CHST3, ZMIZ1, SCYL1, HSPB1, CHPF, RAB11B, GLIS2, FKBP9, HSPG2, CSNK1G2, CD276, VDR, KLF16, EEIG1, ZCCHC24, RING1, FHIP2B, ENG,
LY6E, TIMP2, ADAM12, PEA15, PLIN3, PRRX1, MXRA7, BAHCC1, ADCY7, LZTS2, CNOT12, MYL9, SSC5D, EN1, FKBP10, PLOD3, GRINA, NAGLU, MICALL1, RAB11FIP3, TSC22D4, SUN2, ACADVL, AP2A1, FZR1,
MGAT4B, USF2, APLP2, BGN, PCDHGC3, COL8A2, YPEL3, NPAS1, MAPK3, ELF4, MED16, COL5A3, P3H3, CYB561, STAT6, TMEM204, TNFRSF1A, RNPEPL1, CLMP, NFATC4, IL11RA, SH2D4A, CPTP, TNS1, AC234582.1,
GREM1, DMPK, MAP2K2, RP11-958N24.1, DOK1, MRGPRF, ADM, NELFB, HTRA1, STX5, PPP1R12C, SELENOM, GPAA1, PPP1R18, DVL1, CACNA1C, C1R, SLC9D1, EPN1, DENND5A, GTPBP6, COL5A1, MOB3A, TBC1D9B, CTSB

Transcription factor: PRRX2 (paired related homeobox 2)
